Organism: Homo sapiens
Source: GenCC gene-disease validity submissions

Genes (1):
- GOSR2 (golgi SNAP receptor complex member 2): limited (unknown, Labcorp Genetics (formerly Invitae)) PMID:25326637 PMID:29855340; strong (autosomal recessive, PanelApp Australia) PMID:21549339 PMID:24458321

Disease: muscular dystrophy, congenital, with or without seizures
Identifier: MONDO:0859336
